Organism: Homo sapiens
Source: miEAA, miRTarBase mature

microRNAs (82):
hsa-miR-892b, hsa-miR-4279, hsa-miR-664a-5p, hsa-miR-6511b-5p, hsa-miR-106a-5p, hsa-miR-331-3p, hsa-miR-106b-5p, hsa-miR-19a-3p, hsa-miR-17-5p, hsa-miR-4428, hsa-miR-432-5p, hsa-miR-527, hsa-miR-4794, hsa-miR-519d-3p, hsa-miR-122-5p, hsa-miR-4313, hsa-miR-519c-3p, hsa-miR-1250-3p, hsa-miR-6126, hsa-miR-6875-3p, hsa-miR-181c-5p, hsa-miR-195-5p, hsa-miR-93-5p, hsa-miR-6811-5p, hsa-miR-130a-3p,
hsa-miR-212-3p, hsa-miR-20a-5p, hsa-miR-4433a-3p, hsa-miR-942-5p, hsa-miR-519b-3p, hsa-miR-3121-5p, hsa-miR-548ao-3p, hsa-miR-124-3p, hsa-miR-519a-3p, hsa-miR-3162-3p, hsa-miR-4722-5p, hsa-miR-4312, hsa-miR-6501-3p, hsa-miR-653-5p, hsa-miR-1252-5p, hsa-miR-340-5p, hsa-miR-518a-5p, hsa-miR-6749-3p, hsa-miR-1286, hsa-miR-4468, hsa-miR-5591-3p, hsa-miR-20b-5p, hsa-miR-199a-5p, hsa-miR-6165, hsa-miR-873-5p,
hsa-miR-19b-3p, hsa-miR-4659a-3p, hsa-miR-4745-5p, hsa-miR-425-3p, hsa-miR-4433b-3p, hsa-miR-8083, hsa-miR-138-1-3p, hsa-miR-659-3p, hsa-miR-30a-3p, hsa-miR-199a-3p, hsa-miR-3173-3p, hsa-miR-4301, hsa-miR-6864-5p, hsa-miR-148b-3p, hsa-miR-660-5p, hsa-miR-4516, hsa-miR-155-5p, hsa-miR-5197-3p, hsa-miR-656-5p, hsa-miR-3156-3p, hsa-miR-1233-3p, hsa-miR-4434, hsa-miR-1253, hsa-miR-6891-5p, hsa-miR-5703,
hsa-miR-802, hsa-miR-2278, hsa-miR-92a-3p, hsa-miR-4481, hsa-miR-3140-3p, hsa-miR-526b-3p, hsa-miR-4659b-3p

microRNA set: MECP2
